# nuclear-transcribed mRNA catabolic process

Organism: Homo sapiens
Source: miEAA, miRPathDB GO Biological process mature

microRNAs (43):
- hsa-miR-34b-5p
- hsa-miR-423-3p
- hsa-miR-615-3p
- hsa-miR-26a-5p
- hsa-let-7a-5p
- hsa-miR-17-3p
- hsa-miR-505-5p
- hsa-miR-421
- hsa-miR-31-5p
- hsa-miR-484
- hsa-miR-4748
- hsa-miR-99a-5p
- hsa-miR-25-3p
- hsa-miR-1296-5p
- hsa-miR-22-3p
- hsa-miR-16-5p
- hsa-miR-218-5p
- hsa-miR-1180-3p
- hsa-miR-877-5p
- hsa-miR-4464
- hsa-miR-15b-5p
- hsa-miR-125b-5p
- hsa-miR-186-5p
- hsa-miR-148a-3p
- hsa-miR-92b-3p
- hsa-miR-29a-3p
- hsa-miR-92a-3p
- hsa-miR-324-3p
- hsa-miR-744-5p
- hsa-miR-30c-5p
- hsa-miR-423-5p
- hsa-miR-181b-5p
- hsa-miR-221-3p
- hsa-miR-18a-3p
- hsa-miR-652-3p
- hsa-miR-23a-3p
- hsa-miR-106b-3p
- hsa-miR-193b-3p
- hsa-miR-182-5p
- hsa-miR-222-3p
- hsa-let-7e-5p
- hsa-miR-100-5p
- hsa-miR-331-3p
